Set: Nodulus (X)
Species: Mus musculus
Database: Enrichr library Allen Brain Atlas
Set type: genes expressed above or below the brain average in a brain structure
Resource: http://www.brain-map.org/

Up-regulated or higher (301):
Slc67a1, Tgfbr2, Fam107a, Catsper1, Adap2, Smpdl3a, Slc4a5, Ugt2a2, Cavin1, Tgfb2, Prlr, Erich6b, Cdh3, Nid1, Mitf, Cldn2, Stk17b, Pltp, H1f2, Clec4g, Clec4d, Casq2, Trpv4, Inmt, Mmut,
Rgs5, Mfrp, Neurod1, Crhr2, Mxra8, Fam3b, Pcolce2, Syne2, ZNF616, Timp3, Cd9, Srd5a1, Smo, Fzd4, Slc22a4, Phldb2, Pigv, Ccl11, Sgms1, Igfbp3, Kirrel1, Cacfd1, Wt1, Id3, Zkscan5,
C1galt1c1, Stx18, Ptprc, Slc12a2, Gdf10, Reln, S100a1, Rin3, Ahnak, Aldh2, Trpc3, Ca12, Adam32, Fam151b, Otx2, Cdh15, St6galnac2, Sema3b, Cbln1, Lfng, C21ORF62, Tns3, Slc6a20b, Slc24a5, Notch2,
Nexn, Acadsb, Eogt, Acaa2, Cpt1a, Bfsp2, Fam107b, Gm2a, Prom1, Trem2, Ccno, Hsd11b1, Lrp10, Folr1, Nedd1, Cep76, Col6a6, Dusp10, Nrl, Stra6, Efs, Aass, Slco1c1, Gnpda2, Lrp5,
Cnpy1, Chn2, Hbegf, Cdc42ep4, Dipk1c, Vim, Slc35d2, Ttll9, Stxbp4, Appl2, Dnajc3, Fcgrt, B9d1, Lgals3bp, C4ORF51, Mcm3, Lrp6, Pcp2, Als2, Zkscan14, Psd2, Tns1, Izumo1, Fam117a, Pcolce,
Ubxn10, Msx1, Nlrp12, Prdm6, Ly6g5b, Bst1, Iqgap1, Col4a3, Msrb3, Foxf1, Sned1, Mgmt, Sostdc1, Sgms2, Col8a2, Kcne2, C20ORF96, Ahctf1, Gal3st2, Kcnj13, Mapk1ip1l, F5, Prpf4, Bicc1, Neu4,
Glb1l3, Lrrc52, Acad8, Cep57, Cp, Colec12, Agpat2, Prss45, Slc7a10, C16ORF90, Itpripl1, Bcl2a1a, Slc4a4, Col9a3, Tmod3, Gng13, Foxr1, Arhgap31, C19ORF18, Prex2, Atp5mc1, Dll4, Nid2, Arhgap29, Slc13a4,
Ablim1, Ccdc13, Tmem72, Gcnt3, Col1a2, Abca13, Id1, Foxp4, Txnip, Mlf1, Efemp1, Wfikkn2, RNASET2, Pde5a, Pdgfrb, Dao, Aqp1, Dact1, Acot4, Pdia4, Lgi4, Foxd4, Lhx1, Avpr2, Igfbp7,
Acacb, Mybpc1, Zc3h6, Cab39l, En2, Cfh, Neurl3, Slc31a1, Itgb2, Spg11, Miga1, Foxa3, Gli2, Ttr, C11ORF88, Arl9, Slc28a3, Sod3, Dab2, Msln, A2m, Rbp1, UGT2B7, Cecr2, Tmed1,
Traf3ip2, Ppfibp2, Tex11, Frem1, Myo7a, Grid2, Kl, F13a1, Zfp36l2, Atp11c, Med1, Kank1, Arhgap5, Abca4, Hdac10, Ngfr, Mto1, Pon2, Tmem237, Paqr6, Armc2, Gng5, LOC100507656, Tspan31, Abcc4,
Elovl7, Cdh5, Tmc7, Cnot2, Lyz1, Arap1, Ephx1, Phactr2, Krt18, Hspb8, Abcg8, Cep192, Ptch1, Stk36, Cd63, Plekhg2, Dock11, Creld2, Serpinh1, Ace, Col4a5, Lcn9, Znrf4, Steap1, Wdr86,
Gnai3, Capsl, Emp1, S1pr3, Igsf5, Mgp, Cldn1, Higd1b, Slc1a6, Ctsc, Timp4, Slc4a2, Fam111a, Ctsz, Bpifb2, Sorbs3, Plxnb2, Abcd3, Ltbp4, Cep70, Pdpn, Heg1, Slc20a2, C1ORF192, Col8a1,
Asb14

Down-regulated or lower (300):
6430548M08Rik, Aadat, Actg1, Actl6b, Adat1, Adcyap1r1, Add2, Ahsa1, Akap11, Aldh3a2, Amacr, Amotl1, Amph, Anapc16, Anapc4, Ankrd10, Ankrd11, Ankrd13d, Ap1s1, Apbb1, Apbb1ip, Appbp2, Arhgef1, Armc5, Arpc1a,
Arpp21, Aspdh, Asphd2, Atg13, Atp8b2, Aurka, B3galnt1, Bcl2l2, Bin1, Brd8, Brox, Bspry, C10ORF35, C1ORF123, C1ORF35, C5ORF30, Cacna1h, Cbx7, Ccdc22, Cd5, Cdh8, Cdo1, Cenpm, Cer1, Chd5,
Chga, Chrm3, Cmas, Cntnap2, Comt, Coro1c, Cox7a2, Cox7a2l, Cpne5, Cpne7, Csmd1, Csnk1e, Dbn1, Dcaf12, Ddx39b, Dhcr7, Dhx30, Dnajc21, Dnajc8, Dpf1, Dus1l, Dusp19, Dusp26, Dync1li1, Eef1g,
Eid3, Eif3m, Eif4ebp1, Eipr1, Enah, Enox1, Entpd1, Entpd7, Ep400, Epm2aip1, Etnk1, Evc, Evl, Exosc2, Exosc7, Fabp5, Fam110a, Fam171b, Fam98c, Farp2, Fbh1, Fbxo32, Fbxo45, Fbxw11, Fbxw4,
Fermt1, Fgf1, Fgf3, Fgf9, Fkbp3, Flot2, Flywch2, Fnbp4, Frat1, Fto, Fubp1, G3bp2, Gabrb3, Gatd1, Ggt7, Gnb1, Gnpat, Golga7, Gpr17, Gps1, Gramd1a, Grin2b, H2az1, Habp4, Hacd2,
Hmox2, Hnrnpd, Hook2, Hsd17b4, Htr1a, Isca1, Kbtbd11, Kcnb1, Kifap3, Kras, Lancl2, Lect2, Lilra5, Lingo1, Lmbr1, Lrrc7, Mapt, Marcksl1, Med27, Med6, Memo1, Mical2, Mllt11, Mgat1, Pfn2,
Mtif2, Mtmr6, Mycbp2, Myh11, Myh4, Myt1l, N4bp2l1, N4bp2l2, Naca, Nans, Nars2, Nat8l, Nckap1, Necab1, Nedd4l, Nfx1, Nle1, Nmt2, Nol6, Nono, Nop16, Nox4, Npepps, Npy1r, Nsun2,
Nudc, Nudt2, Nudt9, Pafah1b2, Pak3, Pank1, Parp8, Pcdh1, Pcdh10, Pcdh17, Pcsk1n, Pfdn2, Phf23, Picalm, Pkm, Plk4, Pllp, Pole3, Polr3f, Prickle2, Prkar2b, Prnp, Prpf19, Psd, Psmd3,
Pth2r, Ptrh2, Pum1, Pus10, Rab17, Rab27a, Rab27b, Rab6a, Rabif, Ralyl, Rars2, Rasgrf2, Rbck1, Rbm6, Rbsn, Rcc1, Rccd1, Rdh16, Rexo2, Rfc4, Rgs7, Rhbdd2, Rimbp2, Ripply3, Rnasek,
Rnf180, Rnf2, Snurf, Robo2, Rp9, Rpl11, Rpl13a, Rps15, Rps23, Rrp7a, Rsph4a, Rsrc1, Rtkn, Rufy2, Sar1a, Sart3, Sds, Scn11a, Secisbp2l, Sema6a, Sfxn2, Sgcz, Sgsm1, Sh2d5, Sh3glb2,
Six3, Slc25a12, Sltm, Smc5, Smpd4, Snrnp70, Sox10, Sppl3, Add1, Srpx2, Ssh3, Ssx2ip, Stk32c, Stmn1, Stmn3, Stmn4, Stra8, Stxbp6, Sugp2, Sult4a1, Sumo1, Syn1, Tbc1d13, Tbcb, Tcea2,
Tfpt, Tmeff1, Tmem179, Trappc6b, Trex1, Trim2, Trim63, Tro, Tspan10, Tspan7, Tspyl1, Tuba1b, Tubb2a, Tubg2, Ube2h, Vps37c, Vti1b, Wdr47, Wdr5, Xpo1, Yipf4, Zbtb8b, Zfp365, Zfyve1, ZNF644
